# chromosome 1p36 deletion syndrome

Organism: Saccharomyces cerevisiae S288C
Source: Alliance of Genome Resources disease annotations
Evidence codes: IEA electronic annotation

A chromosomal deletion syndrome that has material basis in by deletion of the chromosome 1p36 region and is characterized by severe intellectual disability, a small head, deep-set eyes with straight eyebrows, midface hypoplasia, a broad, flat nose, a pointed chin and low-set ears.

Associated genes (1):
- YPL088W (aldo-keto reductase superfamily protein): implicated via orthology, IEA based on Kcnab2 (Mmu)

Identifier: DOID:0060410
Synonyms: 1p36.33 deletion; 1p36 deletion syndrome; chromosome 1, 1p36 deletion syndrome; chromosome 1p36 deletion syndrome, distal; deletion 1p36; monosomy 1p36
Parent terms: is a chromosomal deletion syndrome
